# protein import into nucleus

Organism: Candida dubliniensis CD36
Source: Gene Ontology annotations
Aspect: biological process
Evidence codes: IEA electronic annotation

The directed movement of a protein from the cytoplasm to the nucleus.

Genes annotated directly (3):
- CD36_50180 (karyopherin alpha): acts upstream of or within, IEA
- CD36_33920 (uncharacterized protein): acts upstream of or within, IEA
- CD36_02090 (karyopherin beta): acts upstream of or within, IEA

Identifier: GO:0006606
Synonyms: establishment of protein localization to nucleus; protein import into cell nucleus; protein nucleus import; protein transport from cytoplasm to nucleus
Parent terms: is a intracellular protein transport; is a protein localization to nucleus; is a import into nucleus; is a establishment of protein localization to organelle
